PHF8 (Homo sapiens): relations recorded in MSigDB transcription factor motif sets

PHF8 has its expression controlled by ATF4; CREB1; E4F1; FOXF2; FOXQ1; GFI1; SMAD4; SP1; TP53; YY1.